Organism: Homo sapiens
Source: miEAA, miRPathDB GO Biological process mature

microRNAs (3):
hsa-miR-105-5p hsa-miR-22-3p hsa-miR-29b-3p

microRNA set: male mating behavior
